Organism: Gallus gallus
Source: Gene Ontology annotations
Aspect: biological process
Evidence codes: IEA electronic annotation; ISS sequence or structural similarity

Genes annotated directly (1):
- SCNN1A (sodium channel epithelial 1 alpha subunit): involved in, IEA; ISS

Genes annotated directly: involved in, IEA (6):
AQP1, AQP4, CFTR, SCNN1B, SCNN1G, TRPV4

Further genes annotated to more specific terms (3):
- AQP2 (aquaporin 2)
- HAS2 (hyaluronan synthase 2)
- WFS1 (wolframin ER transmembrane glycoprotein)

GO term: multicellular organismal-level water homeostasis
A chemical homeostatic process involved in the maintenance of a steady state level of water within extracellular body fluids, such as blood, xylem or phloem, of a multicellular organism. This is distinct from maintenance of cellular homeostasis, which occurs within a cell.
Identifier: GO:0050891
Synonyms: multicellular organismal water homeostasis
Parent terms: is a regulation of body fluid levels; is a multicellular organismal-level chemical homeostasis
Child terms with annotated genes: renal water homeostasis (4)
